Organism: Canis lupus familiaris
Source: Gene Ontology annotations
Aspect: biological process
Evidence codes: IEA electronic annotation

Genes annotated directly (1):
- GATA6 (GATA binding protein 6): involved in, IEA

GO term: negative regulation of transforming growth factor beta2 production
Any process that stops, prevents, or reduces the frequency, rate, or extent of production of transforming growth factor-beta2.
Identifier: GO:0032912
Synonyms: down regulation of transforming growth factor-beta2 production; down-regulation of transforming growth factor-beta2 production; downregulation of transforming growth factor-beta2 production; negative regulation of TGF-B2 production; negative regulation of TGFB2 production; negative regulation of transforming growth factor-beta2 production
Parent terms: is a regulation of transforming growth factor beta2 production; is a negative regulation of transforming growth factor beta production
Regulates: negatively regulates transforming growth factor beta2 production
